Organism: Bos taurus
Source: Gene Ontology annotations
Aspect: molecular function
Evidence codes: IEA electronic annotation

Genes annotated directly (1):
- GIPR: enables, IEA

GO term: gastric inhibitory peptide receptor activity
Combining with gastric inhibitory peptide (GIP) and transmitting the signal across the membrane to activate an associated G-protein.
Identifier: GO:0016519
Synonyms: GIP receptor activity; glucose-dependent insulinotropic polypeptide receptor activity
Parent terms: is a G protein-coupled receptor activity
